# MINA53 inhibitor (Compound 10)

Organism: Homo sapiens
Source: Probes & Drugs

Targets (7):
- KDM6B (lysine demethylase 6B): biochemical pActivity 4.16
- HIF1AN (hypoxia inducible factor 1 subunit alpha inhibitor): biochemical pActivity 4.53
- KDM4D (lysine demethylase 4D): biochemical pActivity 4.23
- KDM2A (lysine demethylase 2A): cellular pActivity 4.17
- KDM4A (lysine demethylase 4A): biochemical pActivity 4.13
- KDM5B (lysine demethylase 5B): cellular pActivity 4.23
- KDM3B (lysine demethylase 3B): cellular pActivity 4.24
